Transcription factor: HSFX2 (heat shock transcription factor family, X-linked 2)
Species: Homo sapiens
Database: ChEA3 tissue library, innate immunity
Content: genes co-expressed with the factor in samples of this tissue

Co-expressed genes (300):
RP4-725G10.4, BRS3, TRAJ59, TRAJ30, TSPY1, RP11-247I13.6, RP4-654C18.1, TRAJ14, HAUS6P2, RP11-1O2.2, KLK9, TRAJ36, NDUFS5P2, TRAJ16, OR7E121P, KRT25, TSPY9, TSPY2, TRAJ57, BCL2L12P1, SNRPCP10, RP11-307F22.2, RP11-462H3.2, TRAJ13, KRT38,
TRAV41, MIPEPP1, LINC02694, TRAJ56, XXBAC-B476C20.11, TRAJ58, TRAJ61, PDIA3P2, TRAJ54, TSEN15P1, RP5-854E16.2, IL21, NUP210P3, CTD-2200P10.1, CIB4, UBTFL3, SLFN14, TIMM9P1, GARIN1B, LRRC72, TRBJ2-5, ELL2P2, C17orf78, PSKH2, ANKRD30BP1,
LSP1P2, CHIAP3, CTD-2302E22.5, OR7E15P, KRT85, CRYBB2, CTB-31N19.4, IGFL1P1, RP11-564D11.3, DYNLL1P2, RPS27AP3, RP11-810D13.1, SHISAL2B, RP11-576N17.3, DRD5, TRBV12-3, RARS1P1, SNRPGP15, NDUFAF4P3, RP11-445N18.3, TRAJ40, RP11-492C2.1, H2AB2, TRAV36DV7, RP11-51F16.9,
TRAJ23, PLA2G12AP1, FAM197Y3, RP11-326E7.1, RPS5P2, RP1-39G22.4, CHCHD4P4, TBC1D3P5, SPATA22, RP11-467H10.1, AC096664.1, THEM5, MTND1P20, SUGT1P1, GNL3LP1, CD6, OR3A1, RP11-341N2.5, TCF24, CTD-2515H24.1, ZMYND19P1, XXBAC-B562F10.12, DUX4L35, HMGB3P32, RP11-350G24.2,
RRM2P3, NPM1P42, GLP2R, CLCNKB, AC073264.10, GGTLC5P, GARIN3, GSTO3P, RP3-468K18.5, RPL5P35, RP11-585F1.6, RPS17P5, ARMC12, SLC68A2P, RP3-354N19.3, SYT8, TEDC2, RP11-174N3.4, CCDC175, RP11-266L9.4, RP5-1065J22.4, RP11-290L1.4, CAVIN3, RRM2, SLC5A9,
SLC13A1, RP13-228J13.5, FDXR, PPIAL4A, SVIL2P, HMGN2P21, VPS35P1, CTD-2318O12.1, HSF2BP, ASF1B, RP11-214N16.2, BAGE2, NT5DC1, CD2, RP6-159A1.2, RP1-272E8.1, COX20P2, PCNA, DDC, NCAPH2, GGT4P, RP11-124L9.6, RP11-34P13.16, ADAM20P1, RP11-42D20.1,
RP11-220D10.1, RP11-690G19.4, RPS27P23, AC002310.17, AL161905.1, RP11-23J9.7, RP11-77K12.7, NDC80, TCF19, HELLS, TRBJ1-5, RPL8P2, IGFL2, PRKAB1, KIF23, UBASH3A, RP5-827C21.1, MSH5-SAPCD1, TAF5, WDR88, PGAP2, CD40LG, CACNG3, CDC25C, CDC45,
SSPOP, EVC2, FRG1KP, SDCBP2, RP11-587D21.1, AC007000.10, AGBL2, CYP3A4, EEF1GP2, RP11-551L14.7, AC091493.1, CTD-2248H3.1, EXO1, PDC, ADH6, NRN1L, TRBV20-1, TMEM106C, RPL24P8, EIF3LP1, DTYMK, RPL18AP7, KIF18B, APOBEC3H, RP11-615J4.4,
ZNF311, CAPN14, ATP13A5, RPL23AP77, POLA1, RP11-467L13.4, TNFRSF18, MSH2, HMGB1P1, AC068279.3, RP11-798G7.4, ASPG, DASS-161H22.6, ARHGEF39, RHNO1, TMOD4, WDR53, CCR4, RP13-258O15.1, PRSS53, SPIN2A, CKS1B, RP11-598P20.3, MISFA, F8,
RP11-995C19.2, FBF1, CCNF, TFF2, DDX12P, RP4-742C19.12, AC073072.7, TRAJ60, HJURP, PIGU, TAGLN2P1, CTC-232H10.1, MAL, CTC-421K24.1, PKMYT1, CCDC28A-AS1, BOLA2P2, RP11-267J23.4, MEIG1, ACAD9, CCT5P2, CTC-451P13.1, FTH1P22, RPL30P4, ARHGAP19-SLIT1,
FAUP1, MMEL1, UBR7, LIG1, CDKN3, NBPF6, CHRNA5, TYMS, DDB2, FANCI, PIK3C2G, ABCC12, RP11-759F5.1, RP11-400K9.1, KRT18P7, FBXO43, TP63, KIAA0319, MAP2K4P1, RFC3, RP11-424C20.2, DDX53, DASS-23B5.1, BEST4, CDCA7,
RPS9P1, NUSAP1, H3C12, RP11-134G8.6, RP11-22B23.2, CASP2, ZNF786, PRH1, SAPCD1, CYP21A1P, DIABLO, RP11-353H3.1, RACGAP1, NPM1P5, NELFE, ZDHHC12, CYSRT1, ZBED8, AIP, PHB1P9, RPS4XP1, CYP4F62P, RPS24P8, METTL4, CDHR2
